# myotonia congenita

Organism: Mus musculus
Source: Alliance of Genome Resources disease annotations
Evidence codes: IEA electronic annotation; TAS traceable author statement

A muscle tissue disease that is characterized by slow muscle relaxation associated with hyperexcitation of the muscle fibres.

Associated genes (13):
- Myh6 (myosin, heavy polypeptide 6, cardiac muscle, alpha): implicated via orthology, IEA based on Mhc (Dme)
- Myh1 (myosin, heavy polypeptide 1, skeletal muscle, adult): implicated via orthology, IEA based on Mhc (Dme)
- Msto1 (misato 1, mitochondrial distribution and morphology regulator): implicated via orthology, IEA based on mst (Dme)
- Clcn1 (chloride channel, voltage-sensitive 1): implicated, TAS (Clcn1<em1Btlr>) PMID:34142127; TAS (Clcn1<adr-mto>) PMID:8119941; TAS (Clcn1<adr>) PMID:1653899; 1 more | implicated via orthology, IEA based on CLCN1 (Hsa)
- Myh4 (myosin, heavy polypeptide 4, skeletal muscle): implicated via orthology, IEA based on Mhc (Dme)
- Myh15 (myosin, heavy chain 15): implicated via orthology, IEA based on Mhc (Dme)
- Myh8 (myosin, heavy polypeptide 8, skeletal muscle, perinatal): implicated via orthology, IEA based on Mhc (Dme)
- Myh2 (myosin, heavy polypeptide 2, skeletal muscle, adult): implicated via orthology, IEA based on Mhc (Dme)
- Myh3 (myosin, heavy polypeptide 3, skeletal muscle, embryonic): implicated via orthology, IEA based on Mhc (Dme)
- Myh13 (myosin, heavy polypeptide 13, skeletal muscle): implicated via orthology, IEA based on Mhc (Dme)
- Scn4a (sodium channel, voltage-gated, type IV, alpha): implicated via orthology, IEA based on SCN4A (Hsa)
- Myh7b (myosin, heavy chain 7B, cardiac muscle, beta): implicated via orthology, IEA based on Mhc (Dme)
- Myh7 (myosin, heavy polypeptide 7, cardiac muscle, beta): implicated via orthology, IEA based on Mhc (Dme)

Identifier: DOID:2106
Synonyms: Batten Turner congenital myopathy; Congenital Myotonia; Generalized Myotonia; Generalized Myotonias; myotonia levior; Thomsen and Becker disease
Parent terms: is a physical disorder; is a congenital myopathy; is a myotonic disease; is a Nervous System Heredodegenerative Disorders
Child terms with annotated genes: Becker disease (1); Thomsen disease (1)
